Organism: Homo sapiens
Source: DisGeNET, all sources
Class: Sign or Symptom

Score below 0.1, mostly text-mined (6):
- PSMB8 (proteasome 20S subunit beta 8)
- PSMB9 (proteasome 20S subunit beta 9)
- RAB7A (RAB7A, member RAS oncogene family)
- IL18R1 (interleukin 18 receptor 1)
- EBI3 (Epstein-Barr virus induced 3)
- CCNQ (cyclin Q)

Disease: Toeing-in
UMLS: C0231791
